# Lymphatic neoplasm

Organism: Homo sapiens
Source: Enrichr library Rare Diseases AutoRIF Gene Lists
Set type: genes associated with a disease
Resource: https://amp.pharm.mssm.edu/geneshot/

Genes (101):
- SNAI1 (snail family transcriptional repressor 1)
- CDH1 (cadherin 1)
- NOTCH1 (notch receptor 1)
- EPCAM (epithelial cell adhesion molecule)
- ALK (ALK receptor tyrosine kinase)
- ESD (esterase D)
- RAN (RAN, member RAS oncogene family)
- FOLH1 (folate hydrolase 1)
- CDKN1A (cyclin dependent kinase inhibitor 1A)
- CXCR4 (C-X-C motif chemokine receptor 4)
- CCK (cholecystokinin)
- PDPN (podoplanin)
- MYC (MYC proto-oncogene, bHLH transcription factor)
- EZH2 (enhancer of zeste 2 polycomb repressive complex 2 subunit)
- TCF3 (transcription factor 3)
- CD24 (CD24 molecule)
- CRP (C-reactive protein)
- PCNA (proliferating cell nuclear antigen)
- FAS (Fas cell surface death receptor)
- ZEB1 (zinc finger E-box binding homeobox 1)
- PLN (phospholamban)
- CEACAM5 (CEA cell adhesion molecule 5)
- CCND1 (cyclin D1)
- TGFB1 (transforming growth factor beta 1)
- VEGFA (vascular endothelial growth factor A)
- ARC (activity regulated cytoskeleton associated protein)
- MMP7 (matrix metallopeptidase 7)
- FOXP3 (forkhead box P3)
- BRCA1 (BRCA1 DNA repair associated)
- HP (haptoglobin)
- MLH1 (mutL homolog 1)
- ERBB2 (erb-b2 receptor tyrosine kinase 2)
- MCC (MCC regulator of Wnt signaling pathway)
- MTOR (mechanistic target of rapamycin kinase)
- BAX (BCL2 associated X, apoptosis regulator)
- GAN (gigaxonin)
- ANG (angiogenin)
- MARCO (macrophage receptor with collagenous structure)
- STAT3 (signal transducer and activator of transcription 3)
- CYP19A1 (cytochrome P450 family 19 subfamily A member 1)
- EGFR (epidermal growth factor receptor)
- CD163 (CD163 molecule)
- KIT (KIT proto-oncogene, receptor tyrosine kinase)
- FLT4 (fms related receptor tyrosine kinase 4)
- CAD (carbamoyl-phosphate synthetase 2, aspartate transcarbamylase, and dihydroorotase)
- SLN (sarcolipin)
- SRC (SRC proto-oncogene, non-receptor tyrosine kinase)
- CTNNB1 (catenin beta 1)
- PDCD1 (programmed cell death 1)
- BCL2 (BCL2 apoptosis regulator)
- GPI (glucose-6-phosphate isomerase)
- TNF (tumor necrosis factor)
- RET (ret proto-oncogene)
- MKI67 (marker of proliferation Ki-67)
- PTS (6-pyruvoyltetrahydropterin synthase)
- PTGS2 (prostaglandin-endoperoxide synthase 2)
- CD34 (CD34 molecule)
- AFP (alpha fetoprotein)
- IL10 (interleukin 10)
- MLN (motilin)
- NODAL (nodal growth differentiation factor)
- BAD (BCL2 associated agonist of cell death)
- MMP9 (matrix metallopeptidase 9)
- NRAS (NRAS proto-oncogene, GTPase)
- MSH2 (mutS homolog 2)
- TG (thyroglobulin)
- HIF1A (hypoxia inducible factor 1 subunit alpha)
- VIP (vasoactive intestinal peptide)
- KY (kyphoscoliosis peptidase)
- PIK3CA (phosphatidylinositol-4,5-bisphosphate 3-kinase catalytic subunit alpha)
- CD44 (CD44 molecule (IN blood group))
- SOX2 (SRY-box transcription factor 2)
- MTDH (metadherin)
- AKT1 (AKT serine/threonine kinase 1)
- KRAS (KRas proto-oncogene, GTPase)
- MVD (mevalonate diphosphate decarboxylase)
- VEGFD (vascular endothelial growth factor D)
- CD274 (CD274 molecule)
- MUC1 (mucin 1, cell surface associated)
- CDKN2A (cyclin dependent kinase inhibitor 2A)
- RHO (rhodopsin)
- CD4 (CD4 molecule)
- REN (renin)
- MMP2 (matrix metallopeptidase 2)
- RAC1 (Rac family small GTPase 1)
- TP53 (tumor protein p53)
- OSCAR (osteoclast associated Ig-like receptor)
- PROM1 (prominin 1)
- POLE (DNA polymerase epsilon, catalytic subunit)
- BRAF (B-Raf proto-oncogene, serine/threonine kinase)
- PGR (progesterone receptor)
- BCR (BCR activator of RhoGEF and GTPase)
- POR (cytochrome p450 oxidoreductase)
- BIRC5 (baculoviral IAP repeat containing 5)
- CXCL12 (C-X-C motif chemokine ligand 12)
- PMS2 (PMS1 homolog 2, mismatch repair system component)
- PTEN (phosphatase and tensin homolog)
- CCR7 (C-C motif chemokine receptor 7)
- CASP3 (caspase 3)
- CD68 (CD68 molecule)
- VEGFC (vascular endothelial growth factor C)
